# T24

Organism: Homo sapiens
Source: Harmonizome dataset BioGPS Cell Line Gene Expression Profiles
Set type: cell line
Association: gene-cell line associations by differential expression of gene across cell lines
Measurement: gene expression by microarray

High expression (537):
KCNIP2, SLIT2, WSCD1, TTBK2, SMR3B, DSN1, HRAS, ZGPAT, UBE2A, ZNF185, SMTN, TUBB4B, ADISSP, TOMM34, CD40, ZBTB14, ARHGAP11A, DOCK4, FABP4, GINS4, ESM1, CDC42EP2, PLXNA2, DDX51, CSF3,
CXCL6, ZBTB16, NLRP1, LAMC2, MACROH2A1, NRGN, JMJD7, PLEK2, CENPB, SNRPB2, C1GALT1C1, YWHAB, ADRM1, PSMA7, RMDN3, GTSE1, GHSR, MOCS2, GALR2, ILK, CDCA4, TEX30, HAUS7, CXCL1, SERPINB8,
BMAL2, KRT2, BCAR3, GABPB1, CLDN11, CCDC15, HBEGF, PPP1R13B, BCAS4, TRIM3, GABBR2, G0S2, UPK3A, MATN1, TUBA3D, CCDC82, CLPB, TUBB6, GNA15, SLC10A3, PAX6, ARPC2, CCND1, GINS1, KRT7,
POLR2L, DCSTAMP, RRM2, ANXA2P3, TAS2R13, MAPRE1, SLC35C1, NPPC, RAB14, MACIR, PHACTR2, CCNA1, GALNT6, OPRPN, EYA2, FLI1, ADRB2, PKIA, EDNRA, GNA11, HHEX, CSNK1G1, HCG9, UBE2C, TULP2,
GLTP, SLC5A7, CRIP1, GNB1L, SEPTIN8, SYDE1, CACNA1E, PPP1R12A, AP5S1, SRGN, PTS, COMP, MC5R, KIAA1549L, EMC7, TOP1, SNRNP25, IFNA21, NXT1, COTL1, FOSL1, ATP6V1D, MTMR1, SLITRK3, ANXA2P2,
H4C13, CYP2W1, TGM2, STAU1, E2F1, CCNE2, COMMD9, TINAGL1, KRT6B, CYB5R2, TAGLN3, ODAD2, PRSS3, ADIRF, POLM, TAS2R16, BLCAP, FKBP1A, MYCNOS, BRCC3, LINC00474, DRD1, LOC79999, UBQLN4, AVEN,
MARCO, MYL1, IRAK1, RBL1, HLA-DQB2, TBC1D2B, PDE6H, PRC1, ANXA2P1, RECQL, EED, AKAP3, NABP2, RIC8A, CCDC85C, EFHD2, CSE1L, RNF40, VAPB, TAOK2, FAM50A, BCL10, TNNC2, SLC9A3, PURA,
F9, NME6, NUP98, CDH22, LOC145678, CD207, CAP1, SMG1, SPC25, SPAG1, CXCL8, ITFG2, C1orf174, GUCY2F, FST, CTNNBL1, AURKA, PCDHB1, AMBN, RASSF8, TECTA, H3C11, STX2, EDN1, RASA2,
IL1B, IL1A, BNC1, CRB1, KCTD17, PCDH1, NLK, LAMB3, MRTO4, ALPI, CAVIN3, C8G, EHD4, EXO5, ESPN, POLR3F, AKT1, SP4, IL18BP, DLGAP4, MMP26, LMF2, TUBA4B, RNASE6, GDI1,
PRDM8, SPATS2L, IL4, CSTF2, PTX3, S100A2, NIP7, ABCG4, MACO1, HYI, KIF20A, KCNK7, CDK17, LOC100506571, HCN4, MRPL22, EHD1, CD59, SPA17, UCHL3, IFNA17, TRDN, NECTIN1, IGHMBP2, SNRPB,
ARAP1, CCNB1, TBC1D2, PAX8, DDX27, NUP50, TPX2, HTR3A, CACNG2, LSM14B, RRAS2, CYP11A1, PHF2, NSUN6, DKK4, LOC100130741, PCNA, GNLY, LRIT1, LPAR1, NOS2, CETN2, SSTR1, FUT8, RBMX2,
PSMF1, CRYBA2, PYGO1, OR2J2, PRG2, SCTR, RBBP9, ABI3BP, MBL1P, RELN, HAS2, ASGR2, CBARP, KCNAB3, ANXA2, PRR16, LRRFIP2, VBP1, GPR20, TPO, TRIM21, VEGFC, HARS1, RPA4, KRTAP4-7,
AHSP, DKC1, SEC14L3, CACNG5, DYNLL1, ESF1, BICD2, KCNQ1DN, LYPD1, KIF23, HYDIN, FCHSD2, NAP1L4, POFUT1, CCDC86, ELSPBP1, TAS2R8, EMD, FLNA, CSNK2A1, VPS53, SPHK1, TIPIN, KIAA1654, DEF8,
APMAP, ELOVL1, HMGB1, LMX1B, XRCC3, CCT8L2, OTC, HDGFL3, DPEP2, ITGA6, USP29, NSDHL, CDS2, PCLAF, OR1A1, RALY, SPP2, GUCY2C, SOCS2, RPS6KA4, ESS2, HIVEP3, KCNJ4, SMURF2, MPHOSPH8,
PTCH2, CCL27, IDH3G, PPARD, POU3F4, E2F8, RRP7A, TELO2, IL25, KRT84, S100A13, TIMM10, CRYBB3, TAS2R7, RTEL1, F11, CYP46A1, SAMHD1, ELF4, DNASE1L1, HTATSF1, PSMC3IP, FTCD, LTF, APLP2,
HCFC2, FAM169A, HOXD1, RIBC2, OSER1, TAX1BP3, IFNA16, NCR3, SLC25A30, KCNE5, ELK3, RPL26L1, ATP12A, KLK15, NEUROG1, ADH6, PANK2, FOXE3, SLC12A4, ACTN1, NKRF, RPS8, GDF2, NTAN1, KRT5,
CRYGC, IL12RB1, CYP2F1, RHOG, PISD, ZFHX4, TUBB1, NAV3, TNFSF14, P2RX3, KCNG2, GALNT8, PODXL, INSL5, SART1, KRT36, GPR17, MTNR1B, EFR3B, TUBA8, MARK3, H3-4, TNFAIP3, EPCIP, CCDC134,
PAPOLB, KRT37, CAVIN1, SLURP1, GSG1, PTGDR2, EIF4G2, SACS, GZMH, DPM1, CDCP1, IKZF3, MICAL2, WRNIP1, DNASE1, CHRNB4, FXYD1, CADPS, CPNE1, ARPC3, MIR600HG, ZNRD2, PACRG, ARCN1, SEMA3F,
BMP3, ADGRV1, AHNAK, LGALS13, PML, PPY, CSRP3, C12orf43, PPY2P, SRP14, LOC646934, PSMD2, TEAD1, SPOUT1, DLGAP2, CROCCP3, LOC220077, DYNLRB1, TAGLN, TREH, FOXC2, ZNF804A, GRIK4, BRIP1, DIAPH3,
PLAUR, FGF5, LCT, PDZD2, TUBG1, MAST1, ACD, NCAPG, MRPL23, FER, RPL23AP53, SLCO3A1, RBPJL, GPR176, GPR25, APAF1, PHOX2B, RHCG, VSTM4, HOXB8, OR10H2, AAR2, EHD3, MPL, SLC7A10,
ELP4, PFDN1, GUCY2D, DPEP3, SPATA31C2, TDRD12, MRGBP, ARAP3, POU5F1P3, HOXB6, CXCL3, MAP3K5, EXOSC8, KIR2DS4, NMUR1, MRPL41, SNRPA1, LORICRIN, POGLUT2, NPY4R, MECP2, LMTK2, NUDC, BTF3, CYP20A1,
C1QB, TRPV5, CSF3R, DRAP1, TERF1, SCN4A, SSTR3, NAA10, GPR31, IFT46, ADK, AGMAT

Low expression (222):
FIG4, ZSCAN26, NOD1, MANBA, IQSEC1, ABHD4, AHDC1, ECH1, MBTPS2, KLHL12, DHX40, PHKA1, SCD, TCTN1, TSPYL2, OARD1, ACOT13, MNT, TRIM24, WDR48, ENSA, PSAP, PAQR6, RAB4B, LMAN1,
ATF6B, TTLL1, DCAF8, GATD3, ZNF322P1, LDLR, NECAB3, CTBS, GGPS1, SNX13, RPS12, ARHGEF3, LRRC23, RARG, COX5B, KDM3A, MCTP2, DHX32, MXI1, NDUFS2, HBP1, GTPBP2, CRYZ, RNF216, TMEM50B,
DTX2P1-UPK3BP1-PMS2P11, CPT2, RFX5, PMS2P3, URI1, DIPK1A, SLC17A5, UGGT1, GRAMD4, E2F6, CDK13, RAMP3, NIPSNAP2, JUND, CDK5RAP3, PMS2P5, TAX1BP1, PMS2P1, ZNF274, GSE1, DNPH1, WWC3, SREBF1, ABCG1, OGA,
HLCS, ROBO1, SHLD2, SGSM2, NDUFA10, TAC3, VPS26C, GPR162, HOOK2, GUF1, CDX2, C6orf62, ANKS1A, SLC50A1, TTLL4, SLC11A1, PRDX6, KRCC1, RNMT, DDR1, TP53, INTS3, PIGV, TMEM147, LIPA,
REPIN1, RNF123, ARL8B, PGLYRP4, G3BP2, C3orf18, AP4M1, SLC19A2, ZNF574, GSTK1, SLC39A1, CUX1, NFE2L2, ARID5B, ANKRD46, GABARAPL1, TTC13, DGKD, CD81, RNF44, ZBTB5, PNRC1, C6orf120, AGBL5, CALCOCO1,
RITA1, PBXIP1, DENND1C, LZTS3, CTAGE9, BORCS6, ADAR, CYCS, INTS7, ZFAND5, MAS1, SCAMP5, DAP3, TP53TG1, CTNNB1, DHX16, TOMM20, RPL3, JARID2, FAM8A1, RPS27, BACE2, ADA, IFI30, REL,
STEAP3, CXADR, TMEM135, ALK, SALL2, MAPK14, ZC3H3, NCSTN, COXFA4, OXLD1, DLD, ABCC2, ZMIZ2, REX1BD, ACP1, ILF2, IARS2, HYAL2, LAMTOR2, HOMER1, BTN3A1, LONP1, USP21, CES3, RAB3GAP2,
LSS, LIPT1, TYW1, MTMR4, ORAI3, TPCN1, CEP85, ATRAID, GGA2, TLN2, PIH1D1, ABTB2, C8orf33, FAM13A, ACACA, RPLP0, INSIG1, MGC2889, RNFT1, PLD3, LRPPRC, CUL1, MAN2B1, GPRC5D, SCARB1,
PHLDA3, CLCN3, CD3E, SLC38A10, SLC39A8, PGD, FNTA, NCOA1, ABCC5, GCLC, ACTR1B, CA11, DDIT4, GPX4, KIR2DS3, CLDN15, ZNF146, SEMA4A, HDDC2, AP1S1, HMGN4, FBXW4
